# HSC-3 cell

Organism: Homo sapiens
Source: Enrichr library Tissue Protein Expression from ProteomicsDB
Set type: proteins with high abundance in a cell line or tissue by mass spectrometry
Resource: https://www.proteomicsdb.org/

Genes (301):
CD44, COG4, SS18L2, KSR1, LGALS1, UBAC2, LCK, EBPL, SERPINA10, HNRNPM, PDCD6, IRAK4, DNAJB3P, MAP3K14, RNF146, SERBP1, TARBP1, MCF2L2, DIPK1C, PFKP, FGFR3, DSP, FLNC, AP1G2, MAP3K4,
OR4D10, KAZN, MAP3K11, UCN3, DNAH12, SACK1B, MELK, RPL7A, KRT15, RPS3A, ERLIN2, NDUFB4, CDK3, RPL27, DERL2, SYT16, MTCH2, ITPR3, KIF16B, C5orf52, ENTPD5, MNAT1, EPHB3, TCHH, SACK1A,
COPB2, EPRS1, CCNT1, TGFBR1, RPL12, HYAL4, ALDH3A2, ZNF264, COQ6, SLC1A2, BTAF1, LIMS1, OSBPL3, RXRG, SPINK9, RPS19, RPL31, ZNF346, MST1R, SLA2, PRKAG2, CEPT1, TMBIM4, MYBBP1A, GHITM,
NBEAL1, ARCN1, RIN1, EIF3H, EEF1E1, MTAP, KTN1, SLC17A8, ACACB, C1QTNF12, FGFR2, SLMAP, TAP2, VPS53, WLS, JAK1, ITGA3, LINC00336, MSMO1, SLC25A4, SF1, PRKAB1, C1QBP, EXOC6B, LTN1,
ERH, VRK2, SERPINB2, CSNK1G3, PDHA1, SYVN1, PPP1CA, NBEAL2, LCMT2, CCNQ, SCEL, MAP9, FAR1, ERBB3, BMP2K, CCT2, ABCG5, TBX10, ZFC3H1, RPL8, TUBA1C, FLII, GHRH, MAP4K5, HSPH1,
INTS4, HNRNPU, TPSG1, EIF3D, UPP1, TAFA1, ANXA2P2, NAP1L1, FASTKD5, ACTG1, DSE, ZAR1L, QARS, ABCD3, ILK, SPSB4, RSU1, SIGLEC8, TMEM245, NPM1, GLRA1, INS, HEATR1, KCNG4, HIP1R,
OXA1L, MARK1, CHD6, DLST, CSRNP3, ZNF658B, GLP1R, CCR5, SLC28A3, PDHB, AQR, SYT8, RPL4, LPGAT1, CHCHD6, ACO2, AZI2, TRIM29, PSMB2, IKBKE, YRDC, LRP1, GRID2IP, ARL1, SLC39A5,
ATAD3B, PIGW, PRKD3, NLGN2, TREM2, ZDHHC13, NLRC3, RGMA, TESK2, BZW2, SEC16A, RNF139, ZNF790, PPP6R2, NR1I3, TMEM41B, FLG2, RPSA, SLC6A17, CDCA8, TOR4A, SRD5A3, HSD17B4, CAMK2A, TLCD1,
MAP1LC3C, KNTC1, SPEM2, PARVA, PGAM5, AP2A2, RNF213, PPP1R27, DCTN1, CEP164, FBXO10, RPL7, CCT8, NUCLEOLIN, PGLS, PRPF8, COL17A1, ANKRD50, FASTKD2, PTAR1, DMXL2, CLTCL1, NBAS, TOGARAM2, RAB1B,
UCP3, MMS22L, IL12RB1, GARIN5A, LTA4H, HSPA4, XRN2, MYH14, MAP4K2, NF1, CDK16, RTTN, SIK3, TELO2, ZBTB25, RPS25, FRYL, EGFR, ZNF469, PSMC1, NDUFS1, COG3, SPRN, AGK, SPG11,
MYL5, AUP1, CBLIF, SLC67A1, SLK, GYPA, ZW10, NEFM, NOC2L, KRIT1, SCD, NIN, DLAT, EHD2, DDX60, SLC30A5, RPS16, CA11, RFC3, RPL22, TTC36, TUBGCP3, ZNF644, TUBA4B, OR2AJ1,
ATM, NDUFV2, ZZEF1, MCM9, APOB, RPL35, ELOVL5, TMBIM6, ZFYVE26, RPS9, CCDC57, MCCC2, PKP1, RRP12, IL27, ISOC2, NKX6-2, SFN, UBE3B, FOCAD, VPS35, MRPS15, RPS24, SAXO1, LAMB3,
ERFE
